# prolapse of female genital organ

Organism: Homo sapiens
Source: Harmonizome dataset DISEASES Text-mining Gene-Disease Association Evidence Scores
Set type: disease
Association: gene-disease associations from automated text-mining of biomedical literature
Measurement: association by text-mining

Genes (7):
ALAS1 NCOA1 WDFY2 SPARC APOLD1 PRL KLK3
